Chlormethine hydrochloride BOSS
Homo sapiens, Enrichr library DSigDB

Set type: genes related to a drug: targets, kinase assay hits, perturbation signatures and literature links
Resource: http://tanlab.ucdenver.edu/DSigDB/DSigDBv1.0/

Genes (24):
- MTRNR2L2 (MT-RNR2 like 2 (pseudogene))
- NFE2L2 (NFE2 like bZIP transcription factor 2)
- TSC1 (TSC complex subunit 1)
- TXN (thioredoxin)
- ESR1 (estrogen receptor 1)
- HTT (huntingtin)
- MAPK3 (mitogen-activated protein kinase 3)
- ATM (ATM serine/threonine kinase)
- TAF8 (TATA-box binding protein associated factor 8)
- CYP19A1 (cytochrome P450 family 19 subfamily A member 1)
- AR (androgen receptor)
- SLC26A1 (solute carrier family 26 member 1)
- AURKB (aurora kinase B)
- ALDH1L1 (aldehyde dehydrogenase 1 family member L1)
- TP53 (tumor protein p53)
- HBB (hemoglobin subunit beta)
- MMP9 (matrix metallopeptidase 9)
- CDKN2A (cyclin dependent kinase inhibitor 2A)
- PIGA (phosphatidylinositol glycan anchor biosynthesis class A)
- CYP2C8 (cytochrome P450 family 2 subfamily C member 8)
- MPO (myeloperoxidase)
- ALB (albumin)
- XDH (xanthine dehydrogenase)
- ROS1 (ROS proto-oncogene 1, receptor tyrosine kinase)
